# ZSCAN5B (zinc finger and SCAN domain containing 5B)

Organism: Homo sapiens
Source: ChEA3 tissue library, all tissues
Content: genes co-expressed with the factor in samples of this tissue

Co-expressed genes (300):
PRAMEF15, PRAMEF4, PRAMEF25, PRAMEF11, CTB-25J19.1, LEUTX, HNRNPCL2, PRAMEF5, MBD3L3, PRAMEF14, PRAMEF6, MBD3L2, TPRX1, DUXA, PRAMEF19, ZSCAN4, PRAMEF22, PRAMEF9, KHDC1P1, PRAMEF27, KLF17, ZNF679, PRAMEF17, PRAMEF18, HNRNPCL1,
RP11-88I21.1, RP11-554D14.4, HNRNPCL4, FOXR1, PRSS58, PRAMEF20, HNRNPCL3, ZNF280A, ZNF735, RP11-321E2.13, KHDC3L, TRIM53BP, C1DP4, FAM151A, RP11-432M8.17, KHDC1L, RFPL4A, PRAMEF12, DPPA5, IL17B, PRAMEF1, ZNF723, ARGFX, PABPN1L, BRDT,
BIK, MAJIN, PKD1L3, RP11-265D19.6, CCNE1, SSU72L2, RFPL1, ZNF296, C1DP2, ACTL8, HDGFL1, SSU72L5, TRIM53AP, SPMIP9, ZP4, RP11-1217F2.22, ZIM3, CCNA1, ZNF479, TRIM43B, AC005682.6, DPPA3P2, OXT, GIP, TRIM43CP,
OR8G5, DPPA3, TRIM60, OOEP, RP11-257K9.8, TAS1R1, HIPK4, CFAP58, SSU72L4, DPRX, LYPD4, GDF9, RP11-561N12.2, FIGLA, RP11-366M4.19, HTR3C, NAA11, LRRC38, KHDC1, NLRP13, SLC6A5, ZNF728, FMR1NB, RP11-432M8.11, OR8G3,
SIAH1, SPMAP2, RBMY1A1, NANOGNB, NLRP4, PDCL3, TMEM92, AC009060.1, ATP1B3P1, SERTAD3, GINS3, DMRTB1, MSRA, TRIM75, H1-7, COX4I2, PCP4L1, ZP2, DPPA2, RHEBL1, SSX2, SOX15, MAGEB3, RFPL2, CNBD1,
EOLA2, TRIM61, TOR1B, ATP5PBP7, MFAP1, RP11-748H22.1, TUBB8P8, RFPL4AL1, GPATCH3, LHB, CXorf49, CXorf49B, MFSD2A, DNMT1, H1-8, RP11-402P6.12, FRAT2, TRIM43, SERTAD1, AURKC, SSX4, SSX4B, TEX19, TLE6, ZNF534,
ZP1, RPL10L, ALPG, YRDC, IGHVII-44-2, AC004813.1, OOSP2, ABCC6P1, PARL, GTF2A1L, ZNF705EP, HNRNPA1P8, THAP11, TUBBP5, TUBB8P11, TUBB8P6, MEIKIN, CCNB1, SNAPC2, FAM90A24, CDK7, TUBB7P, AC073333.1, TOX2, GPHA2,
RIIAD1, BZW1P2, RP11-78F17.3, TRIM51BP, RP11-402P6.13, H1-1, TTC9C, PRR20C, ALOXE3, SSU72L6, TRIM49, AC010091.1, AC008810.1, AL135745.1, ALLC, RP11-24M17.3, RPS13, FAM90A12, SPDYC, ELOBP2, ARL4D, TUBB8P7, RP1-253B10.1, IQCJ, RPL36,
GATA6, AC026248.1, ASS1P11, CCDC116, C19orf67, SKOR1, SAP18, SPESP1, TIMM8A, RPL19P11, RP11-408E5.4, PHF23, AKIRIN2, BYSL, SAXO1, ZP3, H2AC1, TCF24, AC013268.3, NRBF2, KPNA7, TMEM252, RPS5, SLC38A8, CENPA,
AC226119.4, EIF4E1B, TFIP11, SH2D4B, AL136097.1, TRIM51, ATG101, ZNF668, PNLDC1, HHLA2, RP11-215A19.2, ZNF705A, ARB2BP, CNNM2, SSX2B, NLRP11, PSPC1, UBE2C, GSC, C19orf53, TECTA, RHOXF2, ZAR1L, GBX2, ZNF878,
MAD2L1BP, SLC35E4, USP7, FAM228A, DCDC2, TPT1, HROB, MT-ND1, RP11-347H15.5, CUL2, KPTN, EID3, RNF113A, CTD-2186M15.1, AKAP8, POLR3H, ZNF473, YPEL2, PHF13, B3GNT2, TSKS, TPRXL, YY1, GTF2E2, CCDC178,
RHOXF2B, RPL28, COX7B2, MKRN6P, ATG14, OTX2, ZAR1, SNAI1, FKBPL, SOAT2, ZNF581, RP11-102M11.1, FBXO5, RBM46, IL17D, KIF2C, EIF1AD, TXNL4B, TUBB8P9, ZFYVE1, HSF2BP, TNFSF12-TNFSF13, PPP1R2P10, RBM8A, TCL1A
